Organism: Homo sapiens
Source: Harmonizome dataset GO Biological Process Annotations 2025
Set type: biological process
Association: gene-biological process associations from curated gene annotations
Measurement: association by literature curation

Genes (7):
- GLI2 (GLI family zinc finger 2)
- HESX1 (HESX homeobox 1)
- NR0B1 (nuclear receptor subfamily 0 group B member 1)
- SALL1 (spalt like transcription factor 1)
- SIX3 (SIX homeobox 3)
- SOX2 (SRY-box transcription factor 2)
- SOX3 (SRY-box transcription factor 3)

Gene set: pituitary gland development
The progression of the pituitary gland over time from its initial formation until its mature state. The pituitary gland is an endocrine gland that secretes hormones that regulate many other glands. (Gene Ontology, GO_0021983)
Link: http://amigo.geneontology.org/amigo/term/GO:0021983
